microRNA set: epithelial cell apoptotic process
Species: Homo sapiens
Database: miEAA, miRPathDB GO Biological process mature

microRNAs (19):
hsa-miR-126-3p, hsa-miR-135a-5p, hsa-miR-145-5p, hsa-miR-181b-5p, hsa-miR-182-5p, hsa-miR-199a-3p, hsa-miR-200b-3p, hsa-miR-200c-3p, hsa-miR-21-5p, hsa-miR-218-5p, hsa-miR-223-3p, hsa-miR-29a-3p, hsa-miR-29b-3p, hsa-miR-302b-5p, hsa-miR-302d-5p, hsa-miR-34a-5p, hsa-miR-429, hsa-miR-548c-3p, hsa-miR-590-5p
